# nuclear import

Organism: Homo sapiens
Source: Harmonizome dataset GO Biological Process Annotations 2015
Set type: biological process

The directed movement of substances into the nucleus. (Gene Ontology, GO_0051170)

Genes (73):
- PTTG1IP (PTTG1 interacting protein)
- IPO11 (importin 11)
- FGF9 (fibroblast growth factor 9)
- NUP214 (nucleoporin 214)
- TCF7L2 (transcription factor 7 like 2)
- RANBP17 (RAN binding protein 17)
- IPO5 (importin 5)
- JUN (Jun proto-oncogene, AP-1 transcription factor subunit)
- CFL1 (cofilin 1)
- LMNA (lamin A/C)
- JAK3 (Janus kinase 3)
- PPP1R10 (protein phosphatase 1 regulatory subunit 10)
- MCM3AP (minichromosome maintenance complex component 3 associated protein)
- RANBP2 (RAN binding protein 2)
- JAK2 (Janus kinase 2)
- PML (PML nuclear body scaffold)
- NCKIPSD (NCK interacting protein with SH3 domain)
- IPO13 (importin 13)
- PRICKLE1 (prickle planar cell polarity protein 1)
- DRD1 (dopamine receptor D1)
- KPNB1 (karyopherin subunit beta 1)
- IPO7 (importin 7)
- KPNA5 (karyopherin subunit alpha 5)
- TGS1 (trimethylguanosine synthase 1)
- TXNIP (thioredoxin interacting protein)
- KPNA6 (karyopherin subunit alpha 6)
- TGFB2 (transforming growth factor beta 2)
- KPNA3 (karyopherin subunit alpha 3)
- TNPO3 (transportin 3)
- PHIP (PHIP subunit of CUL4-Ring ligase complex)
- TGFB1 (transforming growth factor beta 1)
- TOB1 (transducer of ERBB2, 1)
- RPL23 (ribosomal protein L23)
- IPO9 (importin 9)
- HIKESHI (heat shock protein nuclear import factor hikeshi)
- PIK3R1 (phosphoinositide-3-kinase regulatory subunit 1)
- NUP93 (nucleoporin 93)
- TPR (translocated promoter region, nuclear basket protein)
- STAT3 (signal transducer and activator of transcription 3)
- TSC2 (TSC complex subunit 2)
- SPTBN1 (spectrin beta, non-erythrocytic 1)
- FYB1 (FYN binding protein 1)
- KPNA7 (karyopherin subunit alpha 7)
- NUP153 (nucleoporin 153)
- NUP155 (nucleoporin 155)
- DAG1 (dystroglycan 1)
- HTATIP2 (HIV-1 Tat interactive protein 2)
- CBLB (Cbl proto-oncogene B)
- SNUPN (snurportin 1)
- RPAIN (RPA interacting protein)
- RAN (RAN, member RAS oncogene family)
- RERE (arginine-glutamic acid dipeptide repeats)
- SYK (spleen associated tyrosine kinase)
- TGFB3 (transforming growth factor beta 3)
- HTT (huntingtin)
- KPNA1 (karyopherin subunit alpha 1)
- PPP3CA (protein phosphatase 3 catalytic subunit alpha)
- AGT (angiotensinogen)
- TRPS1 (transcriptional repressor GATA binding 1)
- TMCO6 (transmembrane and coiled-coil domains 6)
- SIX2 (SIX homeobox 2)
- HES1 (hes family bHLH transcription factor 1)
- HNRNPA1 (heterogeneous nuclear ribonucleoprotein A1)
- ING1 (inhibitor of growth family member 1)
- MAPK1 (mitogen-activated protein kinase 1)
- ZFYVE9 (zinc finger FYVE-type containing 9)
- SPRN (shadow of prion protein)
- F2R (coagulation factor II thrombin receptor)
- KPNA4 (karyopherin subunit alpha 4)
- NOP58 (NOP58 ribonucleoprotein)
- KPNA2 (karyopherin subunit alpha 2)
- PDIA3 (protein disulfide isomerase family A member 3)
- EGF (epidermal growth factor)

Link: http://amigo.geneontology.org/amigo/term/GO:0051170
